mitotic spindle microtubule
Drosophila melanogaster, Gene Ontology annotations

Any microtubule that is part of a mitotic spindle; anchored at one spindle pole.

Identifier: GO:1990498
Parent terms: is a spindle microtubule; part of mitotic spindle
Aspect: cellular component
Evidence codes: IBA biological aspect of ancestor; IDA direct assay

Genes annotated directly (5):
- dgt6 (dim gamma-tubulin 6): is active in, IBA
- Klp61F (Kinesin-like protein at 61F): located in, IDA PMID:15958489
- mora (morgana): located in, IDA PMID:31907206
- ncd (non-claret disjunctional): located in, IDA PMID:15958489
- Ran (Ran): located in, IDA PMID:12121620
